Organism: Homo sapiens
Source: ChEA3 tissue library, brain
Content: genes co-expressed with the factor in samples of this tissue

Co-expressed genes (300):
HOXD11 TCIRG1 RAC2 NT5E HOXD13 CD70 ITGA3 FXYD5 SOD3 IGFBP6 TMPRSS15 S100A6 CAVIN3 TGFB1 HOXC11 SPANXA1 SPANXA2 LGALS1 HGF AC073621.2 HOXD12 COL6A3 SERPINA6 TGFA UGT1A8
NIBAN2 SH2B3 HLA-A TRGV7 TRBV7-3 CGB8 CD68 FOSL1 ADGRE5 IFNL1 HOXD9 C1orf94 AKR1C7P EHBP1L1 LGALS3BP STEAP3 CPA6 FLG PADI3 S100A16 PLP2 SERPINB5 ECE1 GGT8P HLA-C
FOXL1 MMP2 KRT79 ITGA5 CTB-60B18.22 TIMP1 LOXL1 EMP1 SRPX COL7A1 IRAK1 GFPT2 COL6A2 MT2A TMEM158 CCL24 KCNN4 STC1 PMEPA1 PXN FURIN CAV1 FGFRL1 COL6A1 CXCL1
MVP TAGLN2 RP11-153F5.3 SSMEM1 ITPR3 IFNL2 CAPN2 CXCL8 PKM S100A11 MSN DHX58 PCOLCE HOXC10 ITGB3 SPOCD1 SLC4A2 KRTAP16-1 DDX43P3 GPAT3 TBX2 SEC61A1 TMCO4 P4HB UCN2
OAS3 PARP10 CA9 HCG4P7 SDR42E1P3 RP11-299H22.3 LOXL2 GDF15 ASPH B2M SSC5D ALDH1A3 P4HA2 HCG4P11 S100A10 PLOD3 ANXA1 ACTN4 CRYBG1 CD109 CPT1A ADRA1B FAM20C CHPF2 PLXND1
LGALS9 ADGRF4 APOBEC3B COPZ2 CCRL2 VIM ZP1 PNLIPRP3 PIEZO1 ABCD1 IFNL3 IGKV1OR-2 OAS2 RP11-443P15.2 HELZ2 ARHGDIA CHRNA9 RHOC GATA4 KLF5 NLRC5 FOXS1 SBSN ARSI LSP1
AC004920.2 EREG VEGFA IGKV1OR9-2 HLA-DRB5 G6PD PERM1 MAGEA1 LTBP3 CALR SH3BGRL3 FERMT1 HLA-DRB1 PLOD1 CD163L1 AHNAK2 RP11-299H22.4 CCDC9B PLAU EVC EMP3 RP11-350J20.9 SAMD9L AC005077.14 KRT80
SAMD9 SQOR MYOF AC004231.7 RP11-495P10.9 CAPG APCDD1L ANKRD52 HLA-B FMOD TNFAIP3 HOXA10 GEM CTB-60B18.15 CTSD NAMPT SQSTM1 TGFBI TLN1 DIRAS3 HSPB1 SEMA7A FLNC TNFRSF12A SMTN
RFX8 SMIM3 NIBAN1 PARP12 WNT5A OR10Y1P CSF2 FKBP10 S100A3 IL13RA2 CAST AC010091.1 MELTF BLK CD151 EIF3B IL11 YKT6 LIMK1 CGB7 PPIB IFI6 OAS1 CD99 SDR42E1P4
CCR1 IL31RA RIN1 TGFBR2 RAVER1 CTSZ CSPG4 SPANXD DDR2 KDELR2 EPSTI1 ARTN MAGEA5P GANAB CCND1 MAGEB6 PLOD2 ELF4 ADAMTS14 ECM1 INTS1 LRRC59 HEXB PLAUR COL1A2
PML SBNO2 SND1 LCE1E EIF4G1 GNS DCBLD2 PRKCSH CMKLR1 CSF3 MET RRBP1 CCL26 LMF2 PAPPA AKR1B1 POPDC3 CD44 ZYX CTSA HAS1 GBP2 ADAM8 WDR1 RP11-64D22.5
TDO2 GRN CLEC11A SERPINE2 SURF4 TAP1 ISG15 ENG MFAP4 UNC93B1 IL6 OLFML2B PRRX1 DRAP1 TUBB4B AQP9 CD74 PDGFRB FASTK ARPC1B RP11-397A15.4 MX2 HHIPL2 TRIM14 PFN1

Transcription factor: HOXD10 (homeobox D10)
